Gene set: EXOC6
Species: Homo sapiens
Database: Enrichr library BioPlex 2017
Set type: proteins that physically interact with the named protein or belong to its complex
Resource: http://bioplex.hms.harvard.edu/

Genes (21):
APLNR, CARD19, CD70, CHRM4, DSN1, DTNBP1, EXOC1, EXOC2, EXOC3, EXOC4, EXOC5, EXOC7, EXOC8, GNAQ, IL1R2, NPY2R, RAP1A, SCN2B, SIGLECL1, STX11, VPS53
